Transcription factor: MESP1 (mesoderm posterior bHLH transcription factor 1)
Species: Homo sapiens
Database: ChEA3, Enrichr query co-occurrence library
Content: the 300 genes that most often appear with the factor in gene lists submitted for enrichment analysis

Co-occurring genes (298):
GDF15, BHLHE40, EGR1, NCOA3, FOS, LRIG1, PTP4A3, SERPINB8, HOOK2, AURKB, ADM, EEF1A2, CYP1B1, CKB, FOXC1, FZD9, MT2A, CLDN3, IGFBP3, ASS1, ANPEP, ID3, TESC, ITM2C, ID1,
CEBPB, ETV5, IGFBP2, CEBPA, CXCR4, DDIT4, BAMBI, SIX1, CITED4, CAMK2N1, POLR2D, RHOU, LEF1, VSIG2, SMIM29, ALDH1A3, TINAGL1, HEY1, FOXA1, LGALS1, DLL1, MFAP4, SERPINE2, TMPRSS2, CACNA1A,
ENC1, ZIC2, MELTF, FASN, CYP26A1, KLF4, CCND1, KLF2, TXNIP, CSTB, SPDEF, PLPPR3, ATF3, EFNA1, JUN, EFEMP1, GADD45G, WNT5A, STC2, ALPL, IFITM1, NRP1, OSER1, F12, PHLDA2,
MYC, FGFR3, RASD1, DKK1, ELF3, IRX3, HES6, DLL3, IER5, MLXIPL, COL9A2, EOMES, FZD2, MLF2, NDRG1, MT1X, COL1A1, PGF, TM7SF2, ISG15, GATD3, PXDN, SP5, RAP1GAP, CXCL10,
ARID4A, LGALS12, SOX18, VGF, HEY2, JUNB, IL6, HSPB1, TWIST1, ENO2, SLC27A2, WFDC2, NEURL1, DUSP4, TPM1, CNRIP1, DDR2, TENT5B, DHRS3, BMP2, SLC45A3, CCN1, IGFBP5, MSX1, APOE,
CRACR2B, CRABP1, RAB3IL1, KCNK12, LOX, TMEM54, PDK4, EGR2, KAZALD1, CA2, MYB, PHLDA1, CRIP2, STARD10, PRSS8, TMEM158, TGFBI, CENPF, TBX3, TUBB2A, TCEA3, MESP2, SOCS2, GATA3, GADD45B,
OLFM1, FZR1, CTXN1, LFNG, RAB17, TRIB3, FOXC2, LGALS3BP, BMP4, MAFB, MEIS1, E2F2, KIT, VCAN, GATA4, CEBPD, S100A6, G0S2, PRSS23, CALB2, NPY, DPYSL2, SLC38A1, PMEPA1, LIMCH1,
TNNT1, ALDH1A2, KRT8, COLEC11, BMP7, ACTA2, STMN3, KRT19, RGS2, LOXL2, CGNL1, HES4, CDKN1A, HOOK1, CHEK2, LINGO1, CHD6, VSTM2L, PDGFRA, SNAI2, EPAS1, ADRB2, MEF2C, ANKRD1, FANCA,
CCN2, EPHA4, RPP25, COL13A1, EDN1, KRT7, MLPH, SNAI1, SPON1, SEMA3F, CLDN7, EPCAM, OVOL2, OTX1, HAND1, EGR3, MDK, NR2F2, ECHDC3, PKDCC, NRTN, GAL, DNPEP, VIM, NNAT,
PPARG, CADPS2, GATA2, H19, SOX9, TRIM47, SNTB1, BTG2, CREB3L1, NFIX, HOXB5, EVA1B, RGMA, ETV4, SLC29A1, SLC47A1, ITPKA, PITX1, PLAAT3, KLF15, DLEC1, CMTM8, CFD, NEFL, KLF5,
DLX1, BEX2, DUSP6, XBP1P1, SPHK1, KLF6, MACROD1, FOSL1, HHEX, CRABP2, FADS1, FOXQ1, ACOX2, AKR1C3, SOX17, GCHFR, CORO2A, GPRC5C, SPOCK1, LY6E, DUSP5, TFPI, THBS1, S100A4, SELENBP1,
FRAS1, TFAP2C, PRKCSH, REXO2, UCHL1, PCDHB16, MOXD1, CSRP2, LHX1, NELL2, SFRP1, CLSTN2, SOX4, RXRA, SDC4, DCLK1, IGFBP7, BHLHE41, FAM174B, SMAD6, YBX2, TUBB6, IGFBP4
